Disease: muscular dystrophy-dystroglycanopathy type B14
Species: Rattus norvegicus
Database: Rat Genome Database disease ontology annotations
Description: A muscular dystrophy-dystroglycanopathy type B that has material basis in homozygous or compound heterozygous mutation in the GMPPB gene on chromosome 3p21.31.
Identifier: DOID:0112377
Synonyms: congenital muscular dystrophy, GMPPB-related; MDDGB14; Muscular Dystrophy-Dystroglycanopathy (Congenital with Impaired Intellectual Development), type B, 14; MUSCULAR DYSTROPHY-DYSTROGLYCANOPATHY (CONGENITAL WITH INTELLECTUAL DISABILITY), TYPE B14; muscular dystrophy-dystroglycanopathy (congenital with mental retardation), type B, 14
Parent terms: is a autosomal recessive limb-girdle muscular dystrophy; is a muscular dystrophy-dystroglycanopathy type B; is a intellectual disability
Evidence codes: ISO sequence orthology

Genes annotated directly (1):
- Gmppb (GDP-mannose pyrophosphorylase B): ISO from OMIM; ISO from ClinVar PMID:17576681
